PMC6115613 F5
Homo sapiens, Enrichr library PFOCR Pathways 2023

Study: PMC6115613
Set type: genes read from a pathway figure of a published paper
Resource: https://pfocr.wikipathways.org/

Genes (15):
- TIAM1 (TIAM Rac1 associated GEF 1)
- STAT3 (signal transducer and activator of transcription 3)
- ARF1 (ARF GTPase 1)
- RAC1 (Rac family small GTPase 1)
- NGF (nerve growth factor)
- MMP2 (matrix metallopeptidase 2)
- TCF4 (transcription factor 4)
- MMP9 (matrix metallopeptidase 9)
- SRC (SRC proto-oncogene, non-receptor tyrosine kinase)
- TRIO (trio Rho guanine nucleotide exchange factor)
- LEF1 (lymphoid enhancer binding factor 1)
- KIDINS220 (kinase D interacting substrate 220)
- JUN (Jun proto-oncogene, AP-1 transcription factor subunit)
- TWIST1 (twist family bHLH transcription factor 1)
- BDNF (brain derived neurotrophic factor)
